Disease: Gaucher's disease
Species: Mus musculus
Database: Alliance of Genome Resources disease annotations
Description: A sphingolipidosis characterized by deficiency of the enzyme glucocerebrosidase which results in the accumulation of harmful quantities of the glycolipid glucocerebroside throughout the body, especially within the bone marrow, spleen and liver.
Identifier: DOID:1926
Synonyms: acid beta-glucosidase deficiency; acid beta-glucosidase deficiency disease; cerebroside lipidosis syndrome; chronic Gaucher disease; Gaucher disease; Gauchers Disease
Parent terms: is a sphingolipidosis
Child terms with annotated genes: Gaucher's disease type I (1); Gaucher's disease type II (1); Gaucher's disease type III (1); Gaucher's disease perinatal lethal (1); atypical Gaucher's disease due to saposin C deficiency (1)
Evidence codes: IEA electronic annotation; TAS traceable author statement

Associated genes (4):
- Chit1 (chitinase 1): implicated via orthology, IEA based on CHIT1 (Hsa)
- Gba1 (glucosylceramidase beta 1): implicated, TAS (Gba1<tm2Ggb>) PMID:14578207; TAS (Gba1<tm3Ggb>) PMID:14578207; TAS (Gba1<tm1Ggb>) PMID:14578207; 3 more | implicated via orthology, IEA based on GBA1 (Hsa), Gba1a (Dme), Gba1b (Dme), gba1 (Dre)
- Pklr (pyruvate kinase liver and red blood cell): implicated via orthology, IEA based on PKLR (Hsa)
- Tnf (tumor necrosis factor): implicated via orthology, IEA based on TNF (Hsa)

Shown not to apply (1):
Psap

Further genes annotated to more specific terms (1):
Psap
